Relations of Homo sapiens KDELR3 in MSigDB transcription factor motif sets, through Pathway Commons

KDELR3 has its expression controlled by ATF6; CREB1; E4F1; ETS2.